GO term: nucleoside kinase activity
Species: Homo sapiens
Database: Gene Ontology annotations
Description: Catalysis of the reaction: ATP + nucleoside = ADP + nucleoside monophosphate.
Identifier: GO:0019206
Parent terms: is a phosphotransferase activity, alcohol group as acceptor; is a nucleobase-containing compound kinase activity
Child terms with annotated genes: adenosine kinase activity (1); uridine kinase activity (4); cytidine kinase activity (4)
Aspect: molecular function
Evidence codes: TAS traceable author statement

Genes annotated directly (1):
- TK2 (thymidine kinase 2): enables, TAS

Further genes annotated to more specific terms (6):
- CMPK1 (cytidine/uridine monophosphate kinase 1)
- UCK2 (uridine-cytidine kinase 2)
- ADK (adenosine kinase)
- DCK (deoxycytidine kinase)
- UCK1 (uridine-cytidine kinase 1)
- UCKL1 (uridine-cytidine kinase 1 like 1)
